Organism: Mus musculus
Source: Alliance of Genome Resources disease annotations
Evidence codes: IEA electronic annotation

Associated genes (1):
- Akap3 (A kinase anchor protein 3): implicated via orthology, IEA based on AKAP3 (Hsa)

Disease: spermatogenic failure 82
A spermatogenic failure characterized by multiple morphologic abnormalities of the sperm flagella that has material basis in homozygous mutation in the AKAP3 gene on chromosome 12p13.32.
Identifier: DOID:0070581
Synonyms: SPGF82
Parent terms: is a autosomal recessive disease; is a spermatogenic failure
